Organism: Mus musculus
Source: Alliance of Genome Resources curated wild-type expression
Aspect: anatomical structure

Genes expressed here (422):
- Slc43a1: (TS23, RNA in situ) PMID:21267068
- Rassf9: (TS23, RNA in situ) PMID:21267068
- Rps27l: (TS23, RNA in situ) PMID:21267068
- Pdgfb: (TS22, immunohistochemistry) PMID:7649812
- Hsp90aa1: (TS23, RNA in situ) PMID:21267068
- Ncam1: (TS23, immunohistochemistry) PMID:9880599; (TS25, RNA in situ) PMID:12629181; 3 more
- Nrxn1: (TS23, RNA in situ) PMID:21267068
- Tex15: (TS23, RNA in situ) PMID:21267068
- Opcml: (TS27, RNA in situ) PMID:34599206
- Zfp219: (TS23, RNA in situ) PMID:21267068
- Cep152 (centrosomal protein 152): (TS23, RNA in situ) PMID:21267068
- Srgap1: (TS22, RNA in situ) PMID:19137586
- Pacs2: (TS23, RNA in situ) PMID:21267068
- Cpne7: (TS23, RNA in situ) PMID:21267068
- Prnp: (TS23, RNA in situ) PMID:21267068
- Vmn2r9: (TS27, RNA in situ) PMID:11532028
- Kifap3: (TS23, RNA in situ) PMID:21267068
- Fam89b (family with sequence similarity 89, member B): (TS23, RNA in situ) PMID:21267068
- Mex3a: (TS23, RNA in situ) PMID:21267068
- Dpy30: (TS23, RNA in situ) PMID:21267068
- Spred2: (TS20, knock-in reporter) PMID:20882678; (TS21, knock-in reporter) PMID:20882678
- Tdh: (TS23, RNA in situ) PMID:21267068
- Avl9: (TS23, RNA in situ) PMID:21267068
- Prr15: (TS23, RNA in situ) PMID:12768423; (TS27, RNA in situ) PMID:12768423
- Bfsp2 (beaded filament structural protein 2, phakinin): (TS23, RNA in situ) PMID:21267068
- Rgmb: (TS24, immunohistochemistry) PMID:23457482
- Bub1b: (TS23, RNA in situ) PMID:21267068
- Ly6h: (TS23, RNA in situ) PMID:21267068
- Slc22a4: (TS23, RNA in situ) PMID:21267068
- Or4e2: (TS23, RNA in situ) PMID:21267068
- Stmn1: (TS20, immunohistochemistry) PMID:11226711
- Pbk: (TS23, RNA in situ) PMID:21267068
- Cntn2: (TS20, immunohistochemistry) PMID:9880599
- Polr2b: (TS23, RNA in situ) PMID:21267068
- Cyp3a11: (TS23, RNA in situ) PMID:21267068
- Ier3ip1: (TS23, RNA in situ) PMID:21267068
- Ofcc1: (TS22, RNA in situ) PMID:19766735
- Spns2: (TS23, RNA in situ) PMID:21267068
- Or10n1: (TS23, RNA in situ) PMID:21267068
- Hip1r: (TS25, RNA in situ) PMID:24712472
- Hes1: (TS23, RNA in situ) PMID:21267068
- Neurog1: (TS22, RNA in situ) PMID:12629181
- Pabpc6: (TS23, RNA in situ) PMID:21267068
- Fezf1: (TS23, RNA in situ) PMID:21267068
- Plag1: (TS20, RNA in situ) PMID:16193498
- Dmbx1 (diencephalon/mesencephalon homeobox 1): (TS21, RNA in situ) PMID:11914943
- Cyb561: (TS23, RNA in situ) PMID:21267068
- Uchl5: (TS23, RNA in situ) PMID:21267068
- Nhlh1: (TS20, RNA in situ) PMID:14578122
- Gstm5: (TS23, RNA in situ) PMID:21267068
- Mir141 (microRNA 141): (TS23, RNA in situ) PMID:21267068
- Kif1a: (TS23, RNA in situ) PMID:21267068
- Gm9387: (TS23, RNA in situ) PMID:21267068
- Nrp2: (TS21, RNA in situ) PMID:9331348; (TS23, RNA in situ) PMID:9331348
- Ccn2: (TS23, RNA in situ) PMID:21267068
- Efna5: (TS22, RNA in situ) PMID:24427155
- Kif26a: (TS28, RNA in situ) PMID:41360914
- Pnisr: (TS23, RNA in situ) PMID:21267068
- Csn1s2a: (TS23, RNA in situ) PMID:21267068
- Slc35g2: (TS23, RNA in situ) PMID:21267068
- Pim2: (TS25, RNA in situ) PMID:10713710
- Fbxo32: (TS23, RNA in situ) PMID:21267068
- Baz2b: (TS23, RNA in situ) PMID:21267068
- Spock1: (TS23, RNA in situ) PMID:21267068
- Dmrt3: (TS22, RNA in situ) PMID:41630050; (TS23, RNA in situ) PMID:21267068; 1 more
- Plxnb2: (TS23, RNA in situ) PMID:21267068
- Tpd52: (TS23, RNA in situ) PMID:21267068
- Bspry: (TS23, RNA in situ) PMID:21267068
- Tox: (TS23, RNA in situ) PMID:21267068
- Slc38a1: (TS23, RNA in situ) PMID:21267068
- Rspo2: (TS23, RNA in situ) PMID:21267068
- Trnp1: (TS23, RNA in situ) PMID:21267068
- Trim2 (tripartite motif-containing 2): (TS23, RNA in situ) PMID:21267068
- Tsbp1 (testis expressed basic protein 1): (TS23, RNA in situ) PMID:21267068
- Fzd7: (TS28, RNA in situ) PMID:15226823
- Ckap5: (TS23, RNA in situ) PMID:21267068
- Omp: (TS28, knock-in reporter) PMID:16307607; (TS28, knock-in reporter) PMID:29427775; 1 more
- Cdh1: (TS28, RNA in situ) PMID:17278136; (TS27, RNA in situ) PMID:17278136; 2 more
- Gnrh1 (gonadotropin releasing hormone 1): (TS21, immunohistochemistry) PMID:7813040; (TS20, immunohistochemistry) PMID:7813040; 4 more
- Ckm: (TS23, RNA in situ) PMID:21267068
- Herc1: (TS23, RNA in situ) PMID:21267068
- Frmd5: (TS23, RNA in situ) PMID:21267068
- Tonsl: (TS23, RNA in situ) PMID:21267068
- Brca1: (TS23, RNA in situ) PMID:21267068
- Sv2b (synaptic vesicle glycoprotein 2b): (TS23, RNA in situ) PMID:21267068
- Grb7: (TS23, RNA in situ) PMID:21267068
- Agap1: (TS23, RNA in situ) PMID:21267068
- Kdm4b: (TS23, RNA in situ) PMID:21267068
- Pip5k1c: (TS23, RNA in situ) PMID:21267068
- Magi3: (TS23, RNA in situ) PMID:21267068
- Scn3b: (TS23, RNA in situ) PMID:21267068
- Esyt1: (TS23, RNA in situ) PMID:21267068
- 6720475J19Rik: (TS23, RNA in situ) PMID:21267068
- Zfp664: (TS23, RNA in situ) PMID:21267068
- Otx2: (TS22, immunohistochemistry) PMID:8887325
- Ide (insulin degrading enzyme): (TS23, RNA in situ) PMID:21267068
- Mfng (MFNG O-fucosylpeptide 3-beta-N-acetylglucosaminyltransferase): (TS23, RNA in situ) PMID:21267068
- Vmn1r12: (TS27, RNA in situ) PMID:11532028
- Prrc2b: (TS23, RNA in situ) PMID:21267068
- Arfgef3: (TS23, RNA in situ) PMID:21267068
- Myf6: (TS23, RNA in situ) PMID:21267068
- Syt5: (TS23, RNA in situ) PMID:21267068
- Pou2f1: (TS20, immunohistochemistry) PMID:17140559
- Vldlr: (TS23, RNA in situ) PMID:21267068
- Akirin1: (TS23, RNA in situ) PMID:21267068
- Helt: (TS23, RNA in situ) PMID:15071116; (TS25, RNA in situ) PMID:15071116
- Pcdh7: (TS23, RNA in situ) PMID:15905963
- Ush2a: (TS23, RNA in situ) PMID:21267068
- Man2a2: (TS28, RNA in situ) PMID:15226823
- Rpgr: (TS23, RNA in situ) PMID:21267068
- Strap: (TS23, RNA in situ) PMID:21267068
- Trp53bp1: (TS23, RNA in situ) PMID:21267068
- Saraf: (TS23, RNA in situ) PMID:21267068
- Epcam: (TS23, RNA in situ) PMID:21267068
- Melk: (TS23, RNA in situ) PMID:21267068
- Ndn: (TS20, RNA in situ) PMID:14643685
- Nr2c1: (TS25, immunohistochemistry) PMID:26712358; (TS22, immunohistochemistry) PMID:26712358
- Dscaml1: (TS23, RNA in situ) PMID:21267068
- Vmn2r122: (TS20, RNA in situ) PMID:16326081; (TS28, immunohistochemistry) PMID:16326081
- Plagl2: (TS20, RNA in situ) PMID:16193498
- Abtb1: (TS23, RNA in situ) PMID:21267068
- Rab6a: (TS23, RNA in situ) PMID:21267068
- Uchl1 (ubiquitin carboxy-terminal hydrolase L1): (TS23, RNA in situ) PMID:21267068
- Ctnna2: (TS23, RNA in situ) PMID:21267068
- Emx2 (empty spiracles homeobox 2): (TS24, immunohistochemistry) PMID:9831645; (TS23, RNA in situ) PMID:21267068
- Kif5a: (TS23, RNA in situ) PMID:21267068
- Chd7 (chromodomain helicase DNA binding protein 7): (TS24, immunohistochemistry) PMID:19809474; (TS23, RNA in situ) PMID:21267068
- Schip1 (schwannomin interacting protein 1): (TS23, RNA in situ) PMID:21267068
- Ift54: (TS23, RNA in situ) PMID:21267068
- Ap3b2: (TS23, RNA in situ) PMID:21267068
- Trp53: (TS24, RNA in situ) PMID:1821855
- Nherf1: (TS23, RNA in situ) PMID:21267068
- Ebf3: (TS23, RNA in situ) PMID:21267068
- Atp6v1f: (TS28, immunohistochemistry) PMID:27368196; (TS24, immunohistochemistry) PMID:27368196
- Cntf: (TS26, RNA in situ) PMID:16765103
- Strbp: (TS23, RNA in situ) PMID:21267068
- Stmn2: (TS23, RNA in situ) PMID:21267068; (TS20, RNA in situ) PMID:11934853; 1 more
- Pard3b (par-3 family cell polarity regulator beta): (TS23, RNA in situ) PMID:21267068
- Dcps: (TS23, RNA in situ) PMID:21267068
- Eif2s1: (TS23, RNA in situ) PMID:21267068
- Ccdc187: (TS23, RNA in situ) PMID:21267068
- Cldn3: (TS23, RNA in situ) PMID:21267068
- Ucp2 (uncoupling protein 2 (mitochondrial, proton carrier)): (TS23, RNA in situ) PMID:21267068
- Atxn2: (TS26, RNA in situ) PMID:16765103
- Retreg3: (TS23, RNA in situ) PMID:21267068
- Ppm1l (protein phosphatase 1 (formerly 2C)-like): (TS23, RNA in situ) PMID:21267068
- Klc1: (TS23, RNA in situ) PMID:21267068
- Gata3: (TS22, RNA in situ) PMID:7956841
- Iglon5: (TS24, RNA in situ) PMID:34599206; (TS27, RNA in situ) PMID:34599206
- Mir23b: (TS20, RNA in situ) PMID:27471470
- Dpyd (dihydropyrimidine dehydrogenase): (TS23, RNA in situ) PMID:21267068
- Mir15a: (TS20, RNA in situ) PMID:27471470
- Wdr7: (TS23, RNA in situ) PMID:21267068
- Bhlhe22: (TS20, RNA in situ) PMID:14643684
- Barx1: (TS21, RNA in situ) PMID:7669690
- H2bc21 (H2B clustered histone 21): (TS23, RNA in situ) PMID:21267068
- Map1b (microtubule-associated protein 1B): (TS23, RNA in situ) PMID:21267068
- Homer2 (homer scaffolding protein 2): (TS23, RNA in situ) PMID:21267068
- Myb (Myb proto-oncogene, transcription factor): (TS23, RNA in situ) PMID:21267068
- Cyfip2: (TS23, RNA in situ) PMID:21267068
- Dmrta1: (TS20, RNA in situ) PMID:41630050; (TS22, RNA in situ) PMID:41630050
- Rps6ka6: (TS23, RNA in situ) PMID:21267068
- Gdf6: (TS23, RNA in situ) PMID:21267068
- Pdxk: (TS23, RNA in situ) PMID:21267068
- Eif4e3: (TS23, RNA in situ) PMID:21267068
- Fras1 (Fraser extracellular matrix complex subunit 1): (TS23, RNA in situ) PMID:21267068
- Nuak1: (TS23, RNA in situ) PMID:21267068
- Acvr1b: (TS20, RNA in situ) PMID:7577669
- Atf5: (TS23, RNA in situ) PMID:21267068
- Twf1: (TS23, RNA in situ) PMID:21267068
- Gdap2 (ganglioside-induced differentiation-associated-protein 2): (TS23, RNA in situ) PMID:21267068
- Kcna5: (TS23, RNA in situ) PMID:21267068
- Mirc35hg: (TS28, knock-in reporter) PMID:23341629
- Mtmr10: (TS23, RNA in situ) PMID:21267068
- Gdap1l1: (TS23, RNA in situ) PMID:21267068
- Igsf8: (TS23, RNA in situ) PMID:12595239
- Insm1: (TS23, RNA in situ) PMID:21267068; (TS22, RNA in situ) PMID:18205207
- Patz1: (TS23, RNA in situ) PMID:21267068
- Ctxn1: (TS23, RNA in situ) PMID:21267068
- Rcor1: (TS23, RNA in situ) PMID:21267068
- Or4k35: (TS23, RNA in situ) PMID:21267068
- Nlgn3: (TS22, immunohistochemistry) PMID:36810932
- Atp6v0a4: (TS24, knock-in reporter) PMID:27368196; (TS28, immunohistochemistry) PMID:27368196
- Acvr2b: (TS23, RNA in situ) PMID:21267068
- Cdhr1: (TS23, RNA in situ) PMID:21267068
- Agbl4: (TS23, RNA in situ) PMID:21267068
- Bmi1: (TS23, RNA in situ) PMID:21267068
- Phlda1: (TS23, RNA in situ) PMID:21267068
- Sema4c: (TS27, RNA in situ) PMID:7656991
- Efna3: (TS22, RNA in situ) PMID:24427155
- Pcdh1: (TS28, RNA in situ) PMID:18729229; (TS26, RNA in situ) PMID:18729229; 1 more
- Supt16: (TS23, RNA in situ) PMID:21267068
- Actr1b: (TS23, RNA in situ) PMID:21267068
- Mga (MAX gene associated): (TS20, knock-in reporter) PMID:29066359
- Dlx2: (TS26, RNA in situ) PMID:1678612
- Six3: (TS23, RNA in situ) PMID:21267068
- Exo1: (TS23, RNA in situ) PMID:21267068
- Aldh1a2: (TS26, RNA in situ) PMID:19519663; (TS28, RNA in situ) PMID:19519663; 1 more
- Notch1: (TS23, RNA in situ) PMID:17123719; (TS23, RNA in situ) PMID:21267068; 1 more
- Arhgap39: (TS23, RNA in situ) PMID:21267068
- Rnf38: (TS23, RNA in situ) PMID:21267068
- Rprm: (TS23, RNA in situ) PMID:21267068
- Zfp24: (TS21, RNA in situ) PMID:18096443
- Mir206: (TS20, RNA in situ) PMID:27471470
- Psma1: (TS23, RNA in situ) PMID:21267068
- Dync1i2: (TS21, RNA in situ) PMID:10049579
- Pcdh9: (TS23, RNA in situ) PMID:15905963
- Amz2: (TS23, RNA in situ) PMID:21267068
- Gdpd1: (TS23, RNA in situ) PMID:21267068
- Mir200a: (TS23, RNA in situ) PMID:21267068
- Plekha2: (TS23, RNA in situ) PMID:21267068
- Mir291b: (TS23, RNA in situ) PMID:21267068
- Gad1 (glutamate decarboxylase 1): (TS24, RNA in situ) PMID:8954733; (TS21, RNA in situ) PMID:8954733
- Hap1: (TS23, RNA in situ) PMID:21267068
- Pdcd1lg2: (TS28, immunohistochemistry) PMID:23090063; (TS26, immunohistochemistry) PMID:23090063
- Trp73: (TS23, RNA in situ) PMID:21267068
- Hey2: (TS25, RNA in situ) PMID:10415358
- Ckb: (TS23, RNA in situ) PMID:21267068
- Ncapg: (TS23, RNA in situ) PMID:21267068
- Ccsap: (TS23, RNA in situ) PMID:21267068
- Camk2b: (TS23, RNA in situ) PMID:21267068
- Peli1: (TS23, RNA in situ) PMID:21267068
- Madd: (TS23, RNA in situ) PMID:21267068
- Nkiras2: (TS23, RNA in situ) PMID:21267068
- Tgfbr1: (TS23, RNA in situ) PMID:21267068
- Zbtb16: (TS23, RNA in situ) PMID:21267068
- Or4g7: (TS23, RNA in situ) PMID:21267068
- Smarcd2: (TS23, RNA in situ) PMID:21267068
- Mycl: (TS23, RNA in situ) PMID:21267068
- Gnao1: (TS23, RNA in situ) PMID:21267068
- Svopl: (TS23, RNA in situ) PMID:21267068
- Rbm27 (RNA binding motif protein 27): (TS23, RNA in situ) PMID:21267068
- Ttbk1: (TS23, RNA in situ) PMID:21267068
- Mup5: (TS23, RNA in situ) PMID:21267068
- Flrt2: (TS22, RNA in situ) PMID:19635589; (TS21, RNA in situ) PMID:19635589; 1 more
- Zdhhc13: (TS23, RNA in situ) PMID:21267068
- D930020B18Rik: (TS23, RNA in situ) PMID:21267068
- Zmat4: (TS23, RNA in situ) PMID:21267068
- Tfap2e: (TS23, RNA in situ) PMID:21267068
- Mir142: (TS23, RNA in situ) PMID:21267068
- Nos1: (TS27, immunohistochemistry) PMID:12270041; (TS26, western) PMID:12270041
- Fgd4: (TS23, RNA in situ) PMID:21267068
- Kyat1: (TS23, RNA in situ) PMID:21267068
- Notch2: (TS23, RNA in situ) PMID:21267068
- Bhlhe41: (TS24, RNA in situ) PMID:12175508
- Cmtm4: (TS23, RNA in situ) PMID:21267068
- Pgk1: (TS23, RNA in situ) PMID:21267068
- Coro2a: (TS23, RNA in situ) PMID:21267068
- Cep250 (centrosomal protein 250): (TS23, RNA in situ) PMID:21267068
- Dlx5: (TS21, RNA in situ) PMID:9763476; (TS22, RNA in situ) PMID:24427155
- Mir429: (TS23, RNA in situ) PMID:21267068
- Manf (mesencephalic astrocyte-derived neurotrophic factor): (TS25, immunohistochemistry) PMID:18718866
- Polb: (TS23, RNA in situ) PMID:21267068
- Mlxipl: (TS23, RNA in situ) PMID:21267068
- Ngfr: (TS20, RNA in situ) PMID:14643685
- Mir130b: (TS20, RNA in situ) PMID:27471470
- Rundc3a: (TS23, RNA in situ) PMID:21267068
- Pdgfrb: (TS22, immunohistochemistry) PMID:7649812
- Rps6kc1: (TS23, RNA in situ) PMID:21267068
- Sdk1: (TS23, RNA in situ) PMID:21267068
- Alk: (TS21, RNA in situ) PMID:16458083; (TS22, RNA in situ) PMID:16458083; 1 more
- Ap3s2: (TS23, RNA in situ) PMID:21267068
- Setdb2: (TS23, RNA in situ) PMID:21267068
- Slc25a13: (TS21, RNA in situ) PMID:10610724
- Nrg1: (TS23, RNA in situ) PMID:21267068
- Ncoa6: (TS23, RNA in situ) PMID:21267068
- Parm1: (TS23, RNA in situ) PMID:21267068
- Mapk10: (TS23, RNA in situ) PMID:21267068
- Dpysl3 (dihydropyrimidinase-like 3): (TS23, RNA in situ) PMID:21267068
- Tulp4 (TUB like protein 4): (TS23, RNA in situ) PMID:21267068
- Nedd9: (TS23, RNA in situ) PMID:21267068
- Pip4k2a: (TS23, RNA in situ) PMID:21267068
- Apbb1: (TS23, RNA in situ) PMID:21267068
- Spint2: (TS23, RNA in situ) PMID:21267068
- Cdc7: (TS23, RNA in situ) PMID:21267068
- Slc4a11: (TS23, RNA in situ) PMID:21267068
- Foxo1: (TS23, RNA in situ) PMID:21267068
- Stxbp1: (TS20, RNA in situ) PMID:9817915
- Ash2l (ASH2 like histone lysine methyltransferase complex subunit): (TS23, RNA in situ) PMID:21267068
- Cpap (centrosome assembly and centriole elongation protein): (TS23, RNA in situ) PMID:21267068
- Esrra: (TS21, RNA in situ) PMID:9256346; (TS23, RNA in situ) PMID:9256346
- Cbfa2t2: (TS23, RNA in situ) PMID:21267068
- Akap6: (TS23, RNA in situ) PMID:21267068
- Rybp: (TS23, RNA in situ) PMID:21267068
- Cep63: (TS23, RNA in situ) PMID:21267068
- Rd3: (TS23, RNA in situ) PMID:21267068
- Crispld1: (TS23, RNA in situ) PMID:29122676
- Runx1 (runt related transcription factor 1): (TS20, RNA in situ) PMID:7647375
- Ric8a: (TS20, knock-in reporter) PMID:12971991
- Kctd16: (TS23, RNA in situ) PMID:21267068
- Itch (itchy, E3 ubiquitin protein ligase): (TS23, RNA in situ) PMID:21267068
- Nsmf: (TS22, RNA in situ) PMID:15018815
- Mybl1: (TS23, RNA in situ) PMID:21267068
- Myo19: (TS23, RNA in situ) PMID:21267068
- Actl6a: (TS23, RNA in situ) PMID:21267068
- Idi1: (TS23, RNA in situ) PMID:21267068
- Eaf2: (TS20, RNA in situ) PMID:14517999
- Rnpc3: (TS23, RNA in situ) PMID:21267068
- Fezf2: (TS20, RNA in situ) PMID:15188439; (TS23, RNA in situ) PMID:21267068
- Neurod1 (neurogenic differentiation 1): (TS23, RNA in situ) PMID:21267068
- Otud3: (TS23, RNA in situ) PMID:21267068
- Arid1a: (TS23, RNA in situ) PMID:21267068
- Tom1l1: (TS23, RNA in situ) PMID:21267068
- Srgap2: (TS22, RNA in situ) PMID:19137586; (TS21, RNA in situ) PMID:19137586; 2 more
- Trim45: (TS23, RNA in situ) PMID:21267068
- Dkk1: (TS20, RNA in situ) PMID:16195809; (TS20, RNA in situ) PMID:20144607; 1 more
- Ascl1 (achaete-scute family bHLH transcription factor 1): (TS20, immunohistochemistry) PMID:11071759; (TS22, RNA in situ) PMID:12629181
- Slc43a2: (TS23, RNA in situ) PMID:21267068
- Ncan: (TS26, immunohistochemistry) PMID:10861539; (TS27, immunohistochemistry) PMID:10861539; 2 more
- Snap29 (synaptosomal-associated protein 29): (TS23, RNA in situ) PMID:21267068
- Hspa4l: (TS23, RNA in situ) PMID:21267068
- Trpc2: (TS25, RNA in situ) PMID:12629181
- Dhcr24: (TS23, RNA in situ) PMID:21267068
- Hes5: (TS23, RNA in situ) PMID:21267068
- Ccser2: (TS23, RNA in situ) PMID:21267068
- Rasal2: (TS23, RNA in situ) PMID:21267068
- Lmod3: (TS23, RNA in situ) PMID:21267068
- Chordc1: (TS23, RNA in situ) PMID:21267068
- Tubb3: (TS22, immunohistochemistry) PMID:41630050
- Bcl7a: (TS23, RNA in situ) PMID:21267068
- B3gnt2: (TS23, RNA in situ) PMID:15728829
- Mir200b: (TS23, RNA in situ) PMID:21267068
- Acsl4 (acyl-CoA synthetase long-chain family member 4): (TS23, RNA in situ) PMID:21267068
- Mapk8ip2 (mitogen-activated protein kinase 8 interacting protein 2): (TS23, RNA in situ) PMID:21267068
- Gfy: (TS23, RNA in situ) PMID:21267068
- Dmrta2: (TS22, immunohistochemistry) PMID:41630050; (TS20, RNA in situ) PMID:41630050
- Or6a2 (olfactory receptor family 6 subfamily A member 2): (TS23, RNA in situ) PMID:21267068
- Or10a4: (TS27, knock-in reporter) PMID:10559395
- Evx2: (TS23, RNA in situ) PMID:21267068
- Tub (TUB bipartite transcription factor): (TS25, RNA in situ) PMID:9700199
- Htra1: (TS22, immunohistochemistry) PMID:15557215
- Atp6v1b1: (TS28, immunohistochemistry) PMID:27368196
- Slit2: (TS20, knock-in reporter) PMID:22912413
- Pxt1: (TS23, RNA in situ) PMID:21267068
- Mapk8ip1: (TS23, RNA in situ) PMID:21267068
- Reln (reelin): (TS20, RNA in situ) PMID:9337136; (TS22, RNA in situ) PMID:9337136
- Slc12a6: (TS23, RNA in situ) PMID:21267068
- Dmrt2: (TS20, RNA in situ) PMID:41630050
- Ndel1: (TS23, RNA in situ) PMID:21267068
- Aspa: (TS23, RNA in situ) PMID:21267068
- Sall3: (TS21, RNA in situ) PMID:18260139
- Slc27a2: (TS23, RNA in situ) PMID:21267068
- Dach1: (TS23, RNA in situ) PMID:21267068
- Pim3 (Pim3, proto-oncogene, serine/threonine kinase): (TS25, RNA in situ) PMID:10713710
- Psip1: (TS23, RNA in situ) PMID:21267068
- Scube3: (TS22, RNA in situ) PMID:17258941
- Il17rd: (TS23, RNA in situ) PMID:21267068
- Mllt11: (TS23, RNA in situ) PMID:21267068
- Kif3b: (TS23, RNA in situ) PMID:21267068
- Rev3l: (TS23, RNA in situ) PMID:21267068
- Ina: (TS23, RNA in situ) PMID:21267068
- Foxf1: (TS20, knock-in reporter) PMID:12711542
- Trim25: (TS23, RNA in situ) PMID:21267068
- Mtcl1: (TS23, RNA in situ) PMID:21267068
- Ano1: (TS21, RNA in situ) PMID:19059364
- Gata4: (TS21, immunohistochemistry) PMID:9722184
- Smarca4: (TS23, RNA in situ) PMID:21267068
- Rhoh: (TS23, RNA in situ) PMID:21267068
- Tgfa: (TS23, RNA in situ) PMID:21267068
- Rasgef1a: (TS23, RNA in situ) PMID:21267068
- Trim36: (TS23, RNA in situ) PMID:21267068
- Tmem184a: (TS23, RNA in situ) PMID:21267068
- Esrp2: (TS23, RNA in situ) PMID:21267068
- Pim1: (TS25, RNA in situ) PMID:10713710
- Bex2: (TS23, RNA in situ) PMID:21267068
- Astn2: (TS23, RNA in situ) PMID:21267068
- Eya2: (TS22, knock-in reporter) PMID:33715274; (TS24, RNA in situ) PMID:9006082; 2 more
- Celf3: (TS23, RNA in situ) PMID:21267068
- Nes: (TS20, immunohistochemistry) PMID:11071759
- Akna: (TS23, RNA in situ) PMID:21267068
- Smc4: (TS23, RNA in situ) PMID:21267068
- Hey1 (hairy/enhancer-of-split related with YRPW motif 1): (TS25, RNA in situ) PMID:10415358
- Or2c1: (TS23, RNA in situ) PMID:21267068
- Slc1a4: (TS23, RNA in situ) PMID:21267068
- Ntm: (TS27, RNA in situ) PMID:34599206; (TS24, RNA in situ) PMID:34599206
- Brd10: (TS23, RNA in situ) PMID:21267068
- Ccnd1 (cyclin D1): (TS20, RNA in situ) PMID:7664341
- Cdh2: (TS27, RNA in situ) PMID:17278136; (TS23, RNA in situ) PMID:17278136; 1 more
- Dact1: (TS22, knock-in reporter) PMID:24681206
- Sox2: (TS22, immunohistochemistry) PMID:41630050; (TS23, RNA in situ) PMID:21267068; 1 more
- Dlx3: (TS23, RNA in situ) PMID:21267068
- Casp3: (TS23, RNA in situ) PMID:21267068
- Tprg1l: (TS23, RNA in situ) PMID:21267068
- Lrrk2: (TS24, RNA in situ) PMID:20403420
- Epha3: (TS20, RNA in situ) PMID:15788771; (TS23, RNA in situ) PMID:21267068
- Prokr2: (TS22, RNA in situ) PMID:17959774
- Hmga2: (TS26, RNA in situ) PMID:16765103
- Snap25: (TS23, RNA in situ) PMID:21267068
- Glcci1: (TS23, RNA in situ) PMID:21267068
- Uhrf1 (ubiquitin-like, containing PHD and RING finger domains, 1): (TS23, RNA in situ) PMID:21267068
- Mir291a: (TS23, RNA in situ) PMID:21267068
- Kcnd2: (TS23, RNA in situ) PMID:21267068
- Pdgfa: (TS23, RNA in situ) PMID:21267068
- 2900026A02Rik: (TS23, RNA in situ) PMID:21267068
- Zfp516: (TS23, RNA in situ) PMID:21267068
- Racgap1: (TS20, RNA in situ) PMID:11287179
- Gm5648: (TS23, RNA in situ) PMID:21267068
- Srgap3: (TS20, RNA in situ) PMID:19137586; (TS24, RNA in situ) PMID:19137586; 2 more
- Sned1: (TS21, knock-in reporter) PMID:33012048; (TS25, RNA in situ) PMID:15162516
- Nacad: (TS23, RNA in situ) PMID:21267068
- Ebf1: (TS22, immunohistochemistry) PMID:10842061; (TS22, immunohistochemistry) PMID:8756438
- Wscd1: (TS23, RNA in situ) PMID:21267068
- Prune2: (TS23, RNA in situ) PMID:21267068
- Moap1: (TS23, RNA in situ) PMID:21267068
- Fpr-rs3: (TS24, immunohistochemistry) PMID:23664818; (TS27, immunohistochemistry) PMID:23664818; 2 more
- Kif5c: (TS23, RNA in situ) PMID:21267068
- Stk33: (TS23, RNA in situ) PMID:21267068
- Lztfl1: (TS26, RNA in situ) PMID:16765103
- Foxc1 (forkhead box C1): (TS20, RNA in situ) PMID:9545561
- Epha5: (TS20, RNA in situ) PMID:15788771
- Polr2k: (TS23, RNA in situ) PMID:21267068
- Lsamp: (TS24, RNA in situ) PMID:34599206; (TS27, RNA in situ) PMID:34599206
- Ppip5k2: (TS23, RNA in situ) PMID:21267068
- Mia3: (TS23, RNA in situ) PMID:21267068
- Ltv1 (LTV1 ribosome biogenesis factor): (TS23, RNA in situ) PMID:21267068
- Wnt5b: (TS23, RNA in situ) PMID:21267068
- Pax6: (TS23, RNA in situ) PMID:21267068; (TS20, immunohistochemistry) PMID:17140559
- Gtf3c2: (TS23, RNA in situ) PMID:21267068
- Dppa4: (TS23, RNA in situ) PMID:21267068
- Pdgfc: (TS24, immunohistochemistry) PMID:11744381
- Hs6st1: (TS23, RNA in situ) PMID:21267068
- Acsl5: (TS23, RNA in situ) PMID:21267068

Further genes annotated to more specific terms (50):
- Brme1 (break repair meiotic recombinase recruitment factor 1)
- Cep83 (centrosomal protein 83)
- Cotl1 (coactosin like F-actin binding protein 1)
- Crabp2 (cellular retinoic acid binding protein II)
- Crym (crystallin, mu)
- Dhx9 (DExH-box helicase 9)
- Dixdc1 (DIX domain containing 1)
- Dll4 (delta like canonical Notch ligand 4)
- Dnmt3a (DNA methyltransferase 3A)
- Dnmt3b (DNA methyltransferase 3B)
- Flot1 (flotillin 1)
- Fyttd1 (forty-two-three domain containing 1)
- Gjb4 (gap junction protein, beta 4)
- Gjb5 (gap junction protein, beta 5)
- Gnai2 (G protein subunit alpha i2)
- Igsf10 (immunoglobulin superfamily, member 10)
- Inhba (inhibin beta-A)
- Kirrel2 (kirre like nephrin family adhesion molecule 2)
- Kirrel3 (kirre like nephrin family adhesion molecule 3)
- Lamp5 (lysosomal-associated membrane protein family, member 5)
- Mab21l1 (mab-21-like 1)
- Maob (monoamine oxidase B)
- Mecom (MDS1 and EVI1 complex locus)
- Met (met proto-oncogene, receptor tyrosine kinase)
- Msx1 (msh homeobox 1)
- Msx2 (msh homeobox 2)
- Nhlh2 (nescient helix loop helix 2)
- Nsg2 (neuron specific gene family member 2)
- Odr4 (odr4 GPCR localization factor homolog)
- Palm (paralemmin)
- Pcna (proliferating cell nuclear antigen)
- Plxna1 (plexin A1)
- Plxna3 (plexin A3)
- Rara (retinoic acid receptor, alpha)
- Rgs11 (regulator of G-protein signaling 11)
- Serpinb11 (serine (or cysteine) peptidase inhibitor, clade B (ovalbumin), member 11)
- Six1 (sine oculis-related homeobox 1)
- Slc24a1 (solute carrier family 24 (sodium/potassium/calcium exchanger), member 1)
- Slc24a2 (solute carrier family 24 (sodium/potassium/calcium exchanger), member 2)
- Slc24a3 (solute carrier family 24 (sodium/potassium/calcium exchanger), member 3)
- Slc8a1 (solute carrier family 8 (sodium/calcium exchanger), member 1)
- Slc8a2 (solute carrier family 8 (sodium/calcium exchanger), member 2)
- Slc8a3 (solute carrier family 8 (sodium/calcium exchanger), member 3)
- Sp4 (trans-acting transcription factor 4)
- Tgfb1 (transforming growth factor, beta 1)
- Tgfb2 (transforming growth factor, beta 2)
- Tgfb3 (transforming growth factor, beta 3)
- Vip (vasoactive intestinal polypeptide)
- Vmn1r42
- Vmn2r89

Structure: vomeronasal organ
Identifier: EMAPA:17612
Parent terms: part of nose
Child terms with annotated genes: vomeronasal organ epithelium (67); vomeronasal organ mesenchyme (11); vomeronasal organ vascular pump anlage (2); vomeronasal organ vascular pump (3); vomeronasal organ glandular tissue (2)
